# regulation of viral transcription

Organism: Gallus gallus
Source: Gene Ontology annotations
Aspect: biological process
Evidence codes: IEA electronic annotation

Any process that modulates the frequency, rate or extent of the transcription of the viral genome.

Genes annotated directly (1):
- TARBP2 (TARBP2, RISC loading complex RNA binding subunit): involved in, IEA

Further genes annotated to more specific terms (4):
LARP7, MDFIC, HEXIM1, RSF1

Identifier: GO:0046782
Parent terms: is a regulation of viral process
Regulates: regulates viral transcription
Child terms with annotated genes: negative regulation of viral transcription (2); positive regulation of viral transcription (2)
